Organism: Mus musculus
Source: miEAA, miRWalk GO mature

microRNAs (52):
- mmu-let-7b-5p
- mmu-let-7c-5p
- mmu-mir-10a
- mmu-miR-10a-5p
- mmu-miR-124-3p
- mmu-miR-126a-3p
- mmu-miR-126a-5p
- mmu-miR-133a-3p
- mmu-miR-135a-5p
- mmu-miR-136-5p
- mmu-mir-137
- mmu-miR-140-5p
- mmu-miR-149-5p
- mmu-miR-15a-5p
- mmu-miR-17-5p
- mmu-miR-181a-5p
- mmu-miR-18a-5p
- mmu-miR-199a-3p
- mmu-miR-1a-3p
- mmu-miR-200a-3p
- mmu-miR-204-5p
- mmu-miR-205-5p
- mmu-miR-206-3p
- mmu-miR-211-5p
- mmu-miR-217-5p
- mmu-miR-218-5p
- mmu-miR-223-3p
- mmu-miR-23a-3p
- mmu-miR-26a-5p
- mmu-miR-27a-3p
- mmu-miR-27b-3p
- mmu-miR-2861
- mmu-miR-297a-5p
- mmu-miR-29b-3p
- mmu-miR-301b-3p
- mmu-miR-30c-5p
- mmu-miR-30e-5p
- mmu-miR-324-3p
- mmu-miR-338-3p
- mmu-miR-340-5p
- mmu-miR-34b-5p
- mmu-miR-34c-5p
- mmu-miR-362-5p
- mmu-miR-425-5p
- mmu-miR-449a-5p
- mmu-miR-451a
- mmu-miR-483-3p
- mmu-miR-541-5p
- mmu-miR-709
- mmu-miR-758-3p
- mmu-miR-7b-5p
- mmu-miR-9-5p

microRNA set: GO0070491 repressing transcription factor binding
